# GATA3

Organism: Homo sapiens
Source: Harmonizome dataset JASPAR Predicted Transcription Factor Targets
Set type: transcription factor
Association: target gene-transcription factor associations predicted using known transcription factor binding site motifs
Measurement: association by computational motif search

GATA binding protein 3. This gene encodes a protein which belongs to the GATA family of transcription factors. The protein contains two GATA-type zinc fingers and is an important regulator of T-cell development and plays an important role in endothelial cell biology. Defects in this gene are the cause of hypoparathyroidism with sensorineural deafness and renal dysplasia. [provided by RefSeq, Nov 2009] (NCBI Entrez Gene Database, 2625)

Genes (2470):
AAA1, AADAC, AADACL2, AAMDC, AARD, AARS1, AASS, ABAT, ABCA12, ABCA13, ABCA5, ABCA6, ABCB5, ABCC10, ABCC4, ABCD3, ABHD14A, ABI2, ABL2, ABLIM1, ABRAXAS2, ABTB3, ACAA1, ACACA, ACAD10,
ACBD5, ACCSL, ACKR4, ACOT7, ACSM2A, ACSM2B, ACSM6, ACSS1, ACSS2, ACTC1, ACTN2, ACTR1B, ACTRT1, ACVR2B, ADAD1, ADAD2, ADAM2, ADAM7, ADAMTS12, ADAMTS16, ADAR, ADAT1, ADCY6, ADCYAP1R1, ADGRF4,
ADH4, ADIPOR1, ADIPOR2, ADPRM, ADSL, AFF4, AGL, AGT, AHCTF1, AHDC1, AHR, AHSA1, AHSP, AICDA, AIFM1, AIFM3, AIMP1, AK7, AK9, AKAP13, AKAP4, AKAP7, AKAP9, AKIRIN1, AKR1D1,
ALDH1A2, ALDH3B1, ALG10, ALG5, ALOX5AP, AMBN, AMOT, AMOTL1, ANAPC15, ANAPC7, ANG, ANK3, ANKRD13C, ANKRD13C-DT, ANKRD24, ANKRD28, ANKRD30B, ANKRD34A, ANKRD34C, ANKRD52, ANKUB1, ANO2, ANO6, ANO7, ANTXR2,
ANXA13, ANXA2, ANXA8L1, AP1G2, AP2B1, APC, APCS, APEX2, APH1A, APOBEC1, APOBEC2, APOC3, APOL2, APOO, APTX, AQP10, AREG, ARF1, ARF5, ARFGAP3, ARFIP1, ARHGAP18, ARHGAP19, ARHGAP28, ARHGAP33,
ARHGAP39, ARHGEF10, ARIH2, ARL10, ARL13B, ARL6, ARL6IP6, ARL8B, ARMC10, ARMCX2, ARMCX5-GPRASP2, ARRB1, ART1, ART3, ART4, AS3MT, ASB12, ASB15, ASB4, ASPDH, ASS1, ASTN2, ATAD1, ATF3, ATG101,
ATG7, ATP11B, ATP13A3, ATP1A4, ATP5MG, ATP5MK, ATP5PF, ATP6V0B, ATP6V0D2, ATP6V1G1, ATP6V1G2-DDX39B, ATP6V1H, ATRAID, ATXN10, ATXN2, ATXN7L3B, AVIL, AWAT2, AXDND1, AZGP1P1, B4GALNT4, B4GALT1, B4GALT3, BACE1, BACH2,
BAD, BAG2, BAG6, BANF1, BANP, BAZ1A, BAZ1B, BBS10, BBS7, BCAS1, BCAS4, BCAT1, BCL2L15, BCO2, BET1, BEX3, BHMT2, BIVM, BLOC1S1, BLTP1, BLTP2, BLTP3B, BLVRA, BLZF1, BMP15,
BMP6, BNIPL, BOD1, BOK, BOLL, BORCS5, BPIFA1, BPNT2, BPY2, BPY2B, BPY2C, BRAP, BRCC3, BRD2, BRDT, BRF1, BRINP2, BTBD18, BTBD3, BTBD8, BTN2A1, BTN3A2, BUB1, C10orf55, C10orf67,
C10orf88, C10orf90, C11orf16, C11orf42, C17orf58, C18ORF21, C1orf122, C1QA, C1QB, C1QBP, C1QTNF7, C1R, C1S, C2, C21orf91, C22orf15, C2CD4C, C2CD4D, C2CD5, C2orf66, C3orf62, C8orf48, CA5A, CA8, CABYR,
CACNA1S, CACNB3, CACNG3, CACUL1, CALB1, CALCOCO1, CALHM6, CALM1, CAMK1G, CAMK2A, CAMTA1, CAND2, CAPN10, CAPN5, CAPN6, CAPS2, CARD17P, CARD8, CARMIL1, CASC3, CASKIN1, CASP1, CASP14, CASP4, CASP8,
CASP9, CASR, CASS4, CAVIN2, CBX3, CBX6, CC2D1A, CC2D2A, CCDC102A, CCDC106, CCDC14, CCDC141, CCDC159, CCDC186, CCDC3, CCDC33, CCDC39, CCDC42, CCDC50, CCDC54, CCDC60, CCDC66, CCDC68, CCDC73, CCDC9,
CCL1, CCL19, CCL28, CCM2L, CCNC, CCNT1, CCPG1, CCR4, CCSER1, CD164, CD1C, CD1E, CD200, CD300E, CD36, CD38, CD3G, CD4, CD40LG, CD53, CD58, CD7, CD79A, CD99, CD99P1,
CDC16, CDC23, CDC25C, CDC37L1, CDC42SE1, CDCP2, CDH12, CDH20, CDH23, CDH8, CDIP1, CDK18, CDK5RAP2, CDK5RAP3, CDK7, CDKAL1, CDKL5, CDRT15L2, CDS2, CDYL2, CEBPB, CEBPG, CEMIP2, CENPH, CENPK,
CENPL, CEP290, CEP63, CEP78, CEP83, CERS6, CERT1, CES5A, CETP, CFAP126, CFAP141, CFAP210, CFAP298, CFAP36, CFAP43, CFAP47, CFAP91, CFD, CFHR3, CFP, CHAC2, CHAF1B, CHAT, CHCHD4, CHCHD7,
CHD1L, CHI3L2, CHL1, CHMP2B, CHN2, CHRDL1, CHRM4, CHRM5, CHRNA4, CHRNA5, CIAO2A, CIAO3, CIMAP1B, CIMIP4, CITED4, CLBA1, CLC, CLCA1, CLCN1, CLDN15, CLDN25, CLDN6, CLEC12A, CLEC12B, CLEC16A,
CLEC2B, CLIC5, CLK3, CLLU1, CLNK, CLRN1, CLRN3, CLTB, CLVS2, CMC1, CMKLR1, CMPK1, CMTM5, CMTM7, CNBD1, CNBP, CNGA3, CNKSR3, CNN1, CNR1, CNST, CNTNAP4, COIL, COL15A1, COL20A1,
COL28A1, COL4A6, COL5A2, COL6A5, COLQ, COMMD2, COMMD5, COPS7A, COPZ2, COQ7, COQ8B, COX11, COX7A2, COX7C, CPA2, CPD, CPLX2, CPLX3, CPM, CPS1, CPSF4, CPT2, CPVL, CRCP, CRELD2,
CREM, CRHR1, CRISP1, CRISP3, CRISPLD2, CRKL, CRLF3, CRLS1, CRTAP, CRY1, CRYBB1, CSF1, CSF2RA, CSF3, CSGALNACT1, CSKMT, CSN1S2BP, CSNK1D, CSNK1E, CSNK1G1, CSRNP2, CST9L, CSTF2T, CSTPP1, CT45A6,
CTAGE6, CTBP2, CTBS, CTDSPL2, CTHRC1, CTRB2, CTSW, CUL2, CUL5, CWC22, CWC27, CX3CR1, CXADR, CXCL1, CXCL13, CXCL5, CXCL6, CXCL8, CXCR6, CXXC5, CYB5B, CYB5R4, CYBC1, CYLC1, CYP17A1,
CYP1A1, CYP21A2, CYP2B6, CYP2J2, CYP3A4, CYP3A43, CYP3A5, CYP3A7, CYP4X1, CYP4Z1, CYP8B1, CYRIB, CYSLTR2, CYTL1, DAB2IP, DAO, DAW1, DAZ1, DAZ2, DAZ3, DAZ4, DCAF6, DCT, DCTN2, DCX,
DDHD2, DDR1, DDX17, DDX39B, DDX4, DDX47, DEF8, DEFA1, DEFA1B, DEFA3, DEFB109A, DEFB109B, DELE1, DENND1B, DENND1C, DENND2A, DEPDC5, DEPDC7, DET1, DGKA, DGKZ, DHCR7, DHDDS, DHFR, DHH,
DHRS9, DHTKD1, DHX35, DHX57, DICER1, DIRC3, DIS3, DISP1, DIXDC1, DLGAP1, DLGAP3, DLK1, DLX4, DMAP1, DMD, DMKN, DMP1, DNAAF11, DNAAF8, DNAH10, DNAH6, DNAH8, DNAI3, DNAJA1, DNAJB14,
DNAJB2, DNAJC13, DNAJC15, DNAJC18, DNAJC9, DNASE2B, DOC2B, DOC2GP, DOHH, DPPA3, DPY30, DR1, DRAM2, DRD3, DRP2, DSC2, DSC3, DSCAML1, DSCR9, DSG2, DSTYK, DTD2, DTHD1, DTNA, DTX3,
DTYMK, DUSP11, DUSP13B, DUSP14, DUSP22, DUT, DXO, DYNC1LI1, DYNC1LI2, DYNC2I1, DYNLT2, DYRK4, E2F1, EBAG9, EBNA1BP2, EBP, ECE1, ECHS1, EDC3, EDN3, EDNRB, EED, EEF1AKMT1, EEF2KMT, EEIG1,
EFCAB3, EFCAB5, EFEMP1, EFL1, EFNB3, EGFL6, EGLN1, EHD4, EHMT2, EID2, EIF2AK4, EIF3C, EIF3D, EIF3J, EIF3M, EIF4E3, EIF4ENIF1, ELAPOR2, ELAVL2, ELF1, ELL2, ELMO1, ELMO2, ELOC, ELOVL6,
ELOVL7, EMC3, EMC6, EME1, ENPP2, ENPP4, ENPP5, ENTPD3, ENTPD6, EPB42, EPDR1, EPHA6, EPHX2, EPM2A, EPO, EPOP, EPS15, EPX, EREG, ERMAP, ERMN, ERMP1, ERO1A, ERP27, ESRRA,
ESS2, ESX1, ETFA, ETNPPL, ETS1, ETV1, ETV3, EVL, EVX1, EVX2, EXOC4, EXOSC3, EXOSC4, EXOSC7, EXOSC8, EYA1, EYS, EZR, F12, F13A1, F13B, F2RL1, FAAP24, FABP2, FABP9,
FADD, FAH, FAM110A, FAM120A, FAM151A, FAM153A, FAM161A, FAM177A1, FAM180A, FAM186A, FAM194C, FAM222B, FAM229B, FAM234B, FAM3B, FAM86DP, FAM8A1, FAM90A1, FAM99A, FANCD2, FARS2, FASTK, FAU, FBL, FBLN2,
FBXL13, FBXL17, FBXL9P, FBXO10, FBXO25, FBXO32, FBXO5, FBXO9, FBXW7, FCER1A, FCGBP, FCGR1BP, FCHO1, FEM1A, FEM1C, FEN1, FER, FGF1, FGF12, FGGY, FGL1, FGR, FIG4, FKBP4, FKTN,
FLG, FLG2, FLJ41941, FLJ44635, FLNC, FLOT1, FLVCR2, FLYWCH1, FLYWCH2, FMO3, FMO5, FMR1, FNIP1, FOXD1, FOXD4L4, FOXD4L5, FOXL2, FOXR2, FPGT, FPGT-TNNI3K, FPR2, FRAT1, FREM1, FRMD4B, FRMD6,
FRMD7, FSHB, FUCA1, FUT2, FUT4, FXN, FXYD2, FYN, FYTTD1, GAA, GAB2, GABARAPL1, GABARAPL2, GABPA, GABPB2, GABRA1, GABRA6, GABRR3, GAK, GALC, GALM, GALNT1, GALNT11, GALNT14, GALNT8,
GANC, GARIN2, GARIN5A, GAS6, GATA4, GBP4, GCNT2, GDA, GDAP1L1, GEM, GFPT1, GGA3, GGPS1, GIP, GIPC2, GJA3, GJA5, GJA9, GJB1, GJC3, GK2, GKN2, GLG1, GLIPR1L1, GLOD5,
GLRA4, GLRB, GLRX, GLRX2, GLYATL1, GMDS, GMFB, GNA11, GNA12, GNAL, GNAO1, GNB1L, GNB4, GNG11, GNG7, GNL1, GOLGA3, GOLGA6B, GOLM1, GOLM2, GOPC, GPAT2, GPAT4, GPATCH4, GPBP1,
GPD1L, GPHA2, GPHN, GPHRB, GPKOW, GPM6B, GPNMB, GPR160, GPR161, GPR183, GPR19, GPR83, GPT2, GPX6, GPX7, GRAMD1B, GREB1, GREM1, GRHL3, GRHPR, GRPEL1, GRPR, GSDMD, GSDME, GSK3B,
GSR, GSTA1, GSTA7P, GSTM2, GSTO1, GSTO2, GSTP1, GTF2H1, GTF2H5, GTPBP6, GUCA1B, GUCA1C, GUCY1B1, GUSBP1, GUSBP4, GYPB, GYPE, H1-7, H2AB1, H2AB2, H2AB3, H2AC18, H2AC19, H2AC4, H2AJ,
H2BC11, H2BC12, H2BC26, H2BW4P, H3C13, H4C16, HACE1, HAL, HAO1, HAPSTR1, HAS1, HBQ1, HCCS, HCFC2, HCG11, HCG26, HCP5, HCRT, HDAC2, HDC, HDHD5, HDIP1, HEATR5A, HEATR5B, HEATR6,
HECTD1, HELB, HELLS, HENMT1, HERC2, HERC3, HERC5, HERPUD2, HES6, HEXB, HHIPL1, HIF1A, HIGD1A, HIKESHI, HINT1, HINT2, HIP1R, HK1, HLA-DQB1, HLA-E, HLA-L, HMGCLL1, HMOX2, HMX1, HNF4A,
HNRNPA1L2, HNRNPD, HNRNPF, HNRNPH1, HNRNPH3, HNRNPL, HNRNPLL, HNRNPUL1, HNRNPUL2, HNRNPUL2-BSCL2, HOGA1, HOOK2, HORMAD2, HOXA2, HOXB1, HPSE, HRH1, HRNR, HS2ST1, HS3ST2, HS6ST3, HSD11B2, HSD17B1, HSD17B3, HSD17B4,
HSF2, HSPA5, HSPA9, HSPB2, HSPB7, HSPB8, HTATIP2, HTR3A, HTR4, HTR5A, HTR7, HTRA4, HUS1, HUS1B, HVCN1, HYAL1, HYAL3, HYDIN, ICMT, IFI27L1, IFI27L2, IFNA13, IFNA2, IFNA8, IFNAR2,
IFNGR1, IFNL1, IGDCC4, IGF2-AS, IGF2BP2-AS1, IGFN1, IL11RA, IL12RB2, IL13, IL15RA, IL17F, IL18, IL18RAP, IL1RAP, IL33, IL36R, IL5, IL6ST, ILRUN, IMPDH1, IMPG2, INAVA, INCENP, ING1, ING3,
INO80B, INO80E, INPP1, INSL4, INSL5, INTS6L, INTS9, IPO8, IQGAP1, IRAG1, IRF2BP1, ISCU, ISG15, ITGA3, ITGA4, ITGAX, ITGB3BP, ITM2B, ITPRIPL1, JPT1, JRKL, KANK1, KANK2, KASH5, KAT14,
KAZN, KBTBD12, KCNA10, KCNG4, KCNH1, KCNH6, KCNH7, KCNJ3, KCNJ5, KCNMB3, KCNN1, KCNN3, KCNV2, KCTD12, KCTD19, KCTD6, KDM5B, KDM8, KDR, KHDC1L, KHSRP, KIAA1586, KIF24, KIF3C, KIF4A,
KIF7, KIFAP3, KIFBP, KIN, KIR2DL4, KIR2DS2, KIR3DL2, KIZ, KLC2, KLHDC4, KLHDC7B, KLHL11, KLHL13, KLHL14, KLHL20, KLHL25, KLHL29, KLHL31, KLHL36, KLHL38, KLHL5, KLK1, KLK5, KLRD1, KLRF1,
KNOP1, KRT23, KRT27, KRT71, KRTAP12-2, KRTAP16-1, KRTAP19-7, KRTAP2-1, KRTAP27-1, KRTAP3-1, KRTAP4-1, KRTAP4-11, KRTAP4-12, KRTAP4-4, KRTAP7-1, KRTAP9-4, KRTAP9-8, LALBA, LAMC2, LAMP1, LAMP5, LAMTOR3, LAPTM4A, LARP4, LARP4B,
LBH, LCE1D, LCMT1, LCOR, LCORL, LDAF1, LDB2, LELP1, LEMD3, LENG1, LEP, LGALS13, LGALS8, LHFPL7, LHPP, LILRA3, LIMS1, LIMS2, LIMS3, LIN28B, LINC00173, LINC00294, LINC00574, LINC00685, LINC01587,
LINC02870, LINGO3, LIPC, LIPG, LLPH, LMBRD1, LMNB1, LMO4, LMO7, LNX2, LOC100128288, LOC100268168, LOC100270746, LOC100272217, LOC100287010, LOC100287632, LOC100533997, LOC113230, LOC200726, LOC283731, LOC285484, LOC285626, LOC389247, LOC400940, LOC400958,
LOC401242, LOC440600, LOC440896, LOC441025, LOC493754, LOC643923, LOC645752, LOC650226, LOC653486, LOC728730, LOC93432, LPAR6, LPL, LRFN5, LRGUK, LRIG2, LRIT3, LRMDA, LRP10, LRP5L, LRRC20, LRRC23, LRRC28, LRRC36, LRRC4C,
LRRC59, LRRC66, LRRC8A, LRRC8D, LRRIQ1, LRRN3, LRRTM3, LRRTM4, LRTM1, LRTOMT, LSM14A, LSM2, LSM5, LSM7, LSS, LTF, LURAP1, LUZP6, LY9, LYG1, LYLDT1, LYPD1, LYPLAL1, LYRM1, LYSMD3,
LYSMD4, M6PR, MAB21L3, MACC1, MACO1, MACROD2, MAFIP, MAGEA10, MAGEA12, MAGEB1, MAGEB16, MAGEB6, MAGEC2, MAGED1, MAGED2, MAGED4B, MAGEE2, MAGEL2, MANBAL, MANEA, MAP1S, MAP3K1, MAP3K2, MAP3K7CL, MAP4K5,
MAPK10, MAPK14, MAPKAPK2, MARCHF5, MARCO, MAU2, MB, MBD3L3, MBD3L4, MBD3L5, MBL2, MBNL3, MBTD1, MC2R, MCF2, MCM4, MCMDC2, MDFI, MDH1, MECOM, MED28, MED6, MED8, MEDAG, MEF2C,
MEP1A, MERTK, MEX3D, MFAP5, MFSD11, MGA, MGAM, MGAT4B, MGAT4C, MGC16142, MGST1, MGST3, MIB1, MICU1, MID1, MILR1, MINPP1, MIR103B2, MIR105-1, MIR1234, MIR1244-1, MIR1244-2, MIR1244-3, MIR16-2, MIR181A1,
MIR181B2, MIR190B, MIR2116, MIR216A, MIR218-2, MIR30D, MIR3119-1, MIR3122, MIR3185, MIR320B2, MIR3606, MIR3610, MIR3648-1, MIR365A, MIR3664, MIR3687-1, MIR3692, MIR383, MIR3921, MIR3945, MIR4298, MIR431, MIR4320, MIR4323, MIR484,
MIR503, MIR507, MIR548G, MIR548K, MIR580, MIR622, MIR626, MIR711, MIR767, MIR891B, MIR937, MIRLET7D, MITD1, MITF, MKS1, MLST8, MMADHC, MMP16, MMP25, MOB3B, MOCS2, MOGS, MORC4, MORF4L2, MOSPD2,
MPLKIP, MPPE1, MPRIP, MPV17, MPV17L, MPZ, MPZL1, MRE11, MRM1, MRO, MROH9, MRPL21, MRPL27, MRPL32, MRPL42P5, MRPL48, MRPL50, MRPS23, MRPS26, MS4A2, MS4A5, MSH3, MSH5, MSH5-SAPCD1, MSRA,
MSRB2, MSTO2P, MT1DP, MTFR1, MTHFD1L, MTMR6, MTMR8, MTPN, MTRF1, MTRNR2L10, MUC15, MUC21, MUC7, MUSTN1, MXD3, MYADM, MYBL1, MYBPHL, MYL1, MYL9, MYO16, MYO3A, MYO5C, MYOD1, MYOM2,
MYOT, MYOZ2, MZF1, MZT2B, NAA11, NAA15, NAA25, NALF2, NAMPT, NANOS2, NANP, NANS, NAP1L4, NAP1L6P, NAPSA, NARF, NAT8, NAT8B, NAV1, NBPF14, NCALD, NCAN, NCAPD2, NCBP2, NCBP3,
NCMAP, NCOA2, NCOA4, NDP, NDUFA11, NDUFA3, NDUFA7, NDUFC1, NDUFC2, NDUFC2-KCTD14, NEB, NEBL, NECAB1, NECTIN2, NECTIN4, NEDD4L, NEDD9, NEIL1, NEMP2, NENF, NET1, NETO2, NEU1, NEUROD2, NEUROG2,
NFATC2, NFATC3, NFE2, NFE2L2, NFKBIZ, NGDN, NGEF, NGF, NHEJ1, NHERF1, NIBAN1, NIBAN2, NIPA2, NIPAL1, NIPSNAP1, NIPSNAP3A, NIT1, NKG7, NKRF, NKX2-4, NLRC3, NLRP2, NME5, NME7, NMNAT2,
NMS, NNMT, NNT, NOCT, NOG, NOL10, NOLC1, NOP58, NOPCHAP1, NOS3, NOSTRIN, NOTCH1, NPC2, NPFFR1, NPFFR2, NPM3, NPY, NQO1, NR1H3, NR2C1, NR2C2, NR2F2, NRAS, NREP, NSA2,
NSDHL, NSL1, NSMCE1, NSUN4, NT5C2, NTAN1, NUAK1, NUCB2, NUCLEOLIN, NUDT11, NUDT16, NUDT17, NUP188, NUP42, NUP85, NUTM2A, NUTM2D, NUTM2F, OAZ2, ODAD1, ODC1, OLIG3, OMP, OPLAH, OPN5,
OR10H3, OR10J5, OR10Q1, OR10X1, OR12D2, OR13C9, OR13H1, OR2J3, OR2L1P, OR2L8, OR2T3, OR2T34, OR51A2, OR51E2, OR51V1, OR52D1, OR52E2, OR52N5, OR5AC2, OR5AU1, OR5B3, OR5D16, OR5L1, OR5L2, OR5V1,
OR6M1, OR8H3, OR8I2, OR8J3, OR9Q2, OS9, OSCAR, OSGIN2, OSTC, OTOS, OTUB1, OTUD3, OTUD5, OXR1, OXSR1, OXT, P2RY2, P2RY6, PABPC4L, PACRGL, PACSIN1, PADI2, PAFAH1B1, PAIP1, PAIP2,
PAK3, PANK1, PAQR8, PARP16, PARVA, PARVG, PBLD, PBOV1, PBXIP1, PCBD2, PCDH11X, PCDHA13, PCDHA6, PCDHA8, PCDHA9, PCDHB10, PCDHB18P, PCDHB5, PCDHB6, PCDHGA10, PCDHGB8P, PCED1A, PCK2, PCMTD1, PCNP,
PCYT1B, PCYT2, PDCD10, PDCD11, PDE1A, PDE4D, PDE4DIP, PDE7A, PDP2, PDSS1, PDSS2, PDYN, PDZRN4, PEAK3, PEX10, PEX11B, PGAM1, PGAP6, PGCKA1, PGLYRP3, PGP, PGRMC2, PHACTR2, PHAF1, PHC1,
PHF20L1, PHF6, PHIP, PHKG2, PHLDA1, PHLDB2, PHLPP2, PHOX2B, PI15, PI4K2A, PIGA, PIGB, PIGS, PIGT, PIGW, PIK3CD, PIK3R1, PIN1P1, PIP4P2, PIP5KL1, PIR, PJA1, PKD2L1, PLA2G12A, PLA2G2A,
PLA2G7, PLAA, PLAAT2, PLAAT3, PLAAT4, PLAC8, PLAUR, PLCH1, PLCXD3, PLEK, PLEK2, PLEKHA1, PLEKHA4, PLEKHG4B, PLOD2, PLPP1, PLPPR1, PLS1, PMEPA1, PMFBP1, PNPLA4, POC5, POLA1, POLA2, POLL,
POMGNT1, POMP, PON1, POTEB, POU1F1, POU2AF1, POU2AF2, POU2F1, POU5F1, PPAT, PPEF1, PPIA, PPIL3, PPM1F, PPM1G, PPP1R12A, PPP1R13L, PPP1R3C, PPP1R3E, PPP1R3F, PPP1R9A, PPP2R2B, PPP2R2C, PPP6R2, PRDM2,
PRELID3A, PRG4, PRH2, PRICKLE1, PRICKLE3, PRICKLE4, PRIMPOL, PRKACB, PRKAG2, PRKAG3, PRKD3, PRMT9, PRPF3, PRPF38B, PRR14L, PRR23C, PRR32, PRR5L, PRR9, PRRC1, PRRC2A, PRSS1, PRSS3P2, PRSS58, PRXL2C,
PSAPL1, PSD, PSMA1, PSMA3-AS1, PSMA6, PSMA8, PSMB8, PSMC3, PSMC5, PSMD2, PSMD3, PSME1, PSME4, PSMF1, PSORS1C3, PTAR1, PTCHD3, PTGS2, PTK2B, PTOV1, PTPN3, PTPN5, PTPRN, PVRIG, PWWP2A,
PXDN, PYCR3, PYGB, PYM1, QRICH1, QTRT2, R3HCC1, RAB11FIP5, RAB19, RAB21, RAB27A, RAB2A, RAB40A, RAB5A, RAB9BP1, RAD17, RAD51C, RAD54L, RAET1L, RAF1, RAI14, RALBP1, RALGPS1, RANBP2, RANBP9,
RAPGEF4, RASGRP3, RASL11A, RASSF10, RBBP7, RBBP8, RBKS, RBM26, RBM42, RBMX, RBP1, RCBTB2, RCC1, RCE1, RCHY1, RCN2, RCSD1, RDX, RECQL5, REN, REP15, REPIN1, RESF1, RETN, RETREG1,
REXO1L1P, REXO1L2P, REXO4, RFLNB, RFPL2, RFX2, RFXAP, RGL1, RGS1, RGS14, RGS4, RGS5, RGS7, RHBDD1, RHBDD2, RHEBL1, RHOG, RHOQ, RHOT1, RHOU, RHOXF1, RIBC1, RIC1, RIF1, RIOK2,
RIOK3, RIPOR1, RMDN3, RMND5B, RNASE1, RNASE4, RNASEH1, RND3, RNF111, RNF112, RNF13, RNF135, RNF138, RNF175, RNF19A, RNF32, RNF34, RNF39, RNF4, RNF41, ROBO1, RORA, RPL10, RPL17, RPL17-C18orf32,
RPL18A, RPL18AP3, RPL34, RPL37, RPL39, RPLP1, RPN1, RPPH1, RPRD2, RPRML, RPS11, RPS27A, RPS29, RPS4X, RRAGD, RRP15, RRP1B, RRP7A, RRS1, RSPH9, RTBDN, RTCA, RTL10, RTL5, RTL9,
RTN1, RTN2, RUMY2, RUNX1T1, RUSF1, RXFP3, RXRA, S100A12, S100Z, SAA4, SAMD11, SAMD4A, SAMTOR, SARDH, SARS2, SATB2, SATL1, SAXO5, SCARNA11, SCARNA12, SCARNA17, SCARNA3, SCARNA5, SCG5, SCGB1C1,
SCGB1D2, SCIMP, SCMH1, SCNN1B, SCRN1, SDAD1, SDR16C5, SDR39U1, SEC14L5, SEC22C, SEC61A2, SECTM1, SELE, SEMA3C, SEMA3D, SEMA3E, SEMA7A, SENP1, SENP7, SENP8, SEPTIN9, SERF1A, SERF1B, SERINC3, SERPINA11,
SERPINB12, SERPINB7, SERPINE2, SESN1, SET, SETBP1, SETD2, SETD7, SETDB1, SETDB2, SFMBT1, SFRP2, SFT2D1, SFT2D3, SFTPD, SGK1, SGTA, SH2D1B, SH2D4A, SH3BP2, SH3D19, SH3GL1, SH3GL1P2, SH3KBP1, SHE,
SHROOM3, SIAE, SIAH2, SIGLEC1, SIGLEC12, SIGLEC15, SIGLEC7, SIPA1L3, SIRAL2, SIRT6, SKA2, SKIC2, SLC10A1, SLC13A3, SLC13A4, SLC14A2, SLC15A4, SLC16A11, SLC16A5, SLC16A9, SLC22A16, SLC22A17, SLC22A23, SLC24A3, SLC24A4,
SLC25A1, SLC25A12, SLC25A16, SLC25A2, SLC25A26, SLC25A35, SLC25A4, SLC25A53, SLC2A11, SLC2A6, SLC31A2, SLC35B4, SLC36A1, SLC38A1, SLC38A11, SLC39A10, SLC39A2, SLC39A3, SLC41A1, SLC43A3, SLC44A5, SLC46A1, SLC4A9, SLC52A1, SLC5A11,
SLC5A12, SLC5A6, SLC5A8, SLC68A1, SLC6A9, SLC7A11, SLC7A7, SLC9A9, SLC9B2, SLFN14, SLFNL1, SLIRP-OT1, SLX4IP, SMARCA1, SMARCA2, SMARCE1, SMCR8, SMIM3, SMR3B, SMYD3, SNAI1, SNCA, SNHG14, SNHG6, SNORA16B,
SNORD109A, SNORD109B, SNORD114-28, SNORD115-13, SNORD116-2, SNORD116-6, SNORD19B, SNORD21, SNORD42B, SNORD4B, SNORD5, SNORD88B, SNRNP70, SNRPC, SNRPD3, SNRPF, SNRPN, SNTA1, SNX10, SNX12, SNX13, SNX17, SNX24, SNX29, SNX5,
SORBS2, SOS1, SOSTDC1, SOX4, SOX5, SP5, SPAG8, SPAM1, SPAST, SPATA13, SPATA16, SPATA21, SPATA22, SPATA31F1, SPATA31J1, SPATA6, SPATS2L, SPDL1, SPEF2, SPG21, SPIDR, SPINT4, SPON1, SPP2, SPPL3,
SPRR2A, SPRR2D, SPRR4, SPTBN4, SPTLC1, SPTY2D1, SRCIN1, SRFBP1, SRL, SRPK2, SRPK3, SRPRB, SRSF1, SRSF2, SRSF4, SRSF5, SRSF6, SRXN1, SRY, SS18, SSBP3, SST, SSTR1, SSX3, ST13,
ST20, ST6GALNAC2, ST8SIA5, STAB2, STAG1, STARD13, STARD9, STAT5A, STH, STK11, STK32A, STK36, STMN2, STOML1, STRADA, STRADB, STX6, SUCNR1, SUGT1, SULT1A1, SULT2A1, SUMF2, SUN2, SV2A, SVIL,
SYBU, SYP, SYS1, SYT15, SYT4, SYTL1, SYTL2, TAAR3P, TAB1, TACC2, TACR3, TAF1B, TAF7L, TAFA1, TAGLN2, TALDO1, TARBP1, TASOR2, TASP1, TBC1D12, TBC1D2, TBC1D3, TBC1D3F, TBCCD1, TBCE,
TBK1, TBL1X, TBX19, TBX22, TBX5, TBXA2R, TCAF1, TCAF2, TCAIM, TCEAL8, TCF19, TCL1A, TDRD3, TECRL, TECTB, TEF, TEKTL1, TENT5B, TERB1, TEX11, TEX12, TEX261, TEX264, TEX30, TEX9,
TFDP1, TFF1, TFPI2, THAP7, THBS2, THNSL2, THOC5, THOP1, TIA1, TIAM2, TIGAR, TIMM23, TINAGL1, TIPARP, TIPIN, TJP2, TLCD1, TLK1, TLL2, TLX1NB, TM4SF20, TMBIM6, TMC1, TMCO1, TMEM106B,
TMEM106C, TMEM128, TMEM138, TMEM14B, TMEM150A, TMEM156, TMEM158, TMEM161B, TMEM170B, TMEM192, TMEM208, TMEM217, TMEM229A, TMEM231, TMEM233, TMEM235, TMEM245, TMEM248, TMEM252, TMEM258, TMEM47, TMEM52B, TMEM60, TMEM62, TMEM65,
TMEM68, TMEM8B, TMOD1, TMOD3, TMOD4, TMTC3, TMX1, TNF, TNFAIP8, TNFRSF11A, TNFRSF11B, TNFRSF12A, TNFRSF13C, TNFRSF19, TNFRSF21, TNFSF14, TNFSF4, TNFSF9, TNIP1, TNK2, TNPO2, TNRC6B, TNXB, TOM1L2, TOMM34,
TOMM7, TOP1, TOX2, TOX3, TPD52, TPD52L3, TPO, TRABD2A, TRAF1, TRAPPC10, TRAPPC2L, TRAPPC8, TREH, TREML4, TRIM26, TRIM40, TRIM45, TRIM46, TRIM66, TRIM7, TRIP4, TRMT44, TRPA1, TRPC7, TRPM3,
TRPM8, TRPV4, TRRAP, TSC22D1, TSC22D4, TSPAN6, TSSK1B, TSSK4, TTC23, TTLL13, TTLL5, TUBA1C, TUBA3E, TUBE1, TUT1, TWF1, TXNRD3, TYMS, TYRO3P, TYSND1, TYW5, UBA1, UBA5, UBE2E1, UBE2E2,
UBE2MP1, UBE2O, UBE2QL1, UBE3A, UBL7, UBQLN3, UBR4, UBXN1, UBXN4, UBXN6, UCA1, UCHL1, UCN, UFL1, UGT1A5, UGT2B11, UGT3A1, UNC13B, UPK2, UQCC6, UQCRFS1, USF3, USH2A, USP14, USP2,
USP26, USP29, USP36, USP50, USP6, USP6NL, UTP25, VARS1, VARS2, VASH2, VCY, VCY1B, VDAC2, VDAC3, VIM, VIPR2, VIRMA, VNN2, VPREB1, VPS13B, VPS26C, VSTM2B, VWA5A, WASHC2A, WBP1,
WBP11, WDFY3, WDR11, WDR12, WDR19, WDR26, WDR41, WDR47, WDR54, WDR6, WDR7, WDR83OS, WDR88, WDSUB1, WDTC1, WFDC10A, WIF1, WNT6, WRAP53, WTAP, WWTR1, XBP1, XPNPEP3, XPO6, YAE1,
YIPF3, YIPF6, YTHDC2, YTHDF1, YWHAB, YY1AP1, ZBBX, ZBED11, ZBED8, ZBTB2, ZBTB21, ZBTB35, ZBTB44, ZBTB46, ZBTB5, ZC3H10, ZC3H12D, ZCCHC13, ZDHHC2, ZDHHC20, ZFP57, ZFYVE1, ZFYVE19, ZIM3, ZMYM2,
ZNF114, ZNF134, ZNF16, ZNF175, ZNF18, ZNF184, ZNF189, ZNF19, ZNF204P, ZNF217, ZNF236, ZNF26, ZNF268, ZNF282, ZNF286A, ZNF287, ZNF292, ZNF300, ZNF311, ZNF319, ZNF334, ZNF33A, ZNF354B, ZNF395, ZNF407,
ZNF416, ZNF418, ZNF425, ZNF44, ZNF451, ZNF461, ZNF484, ZNF493, ZNF502, ZNF529, ZNF548, ZNF552, ZNF571, ZNF585A, ZNF600, ZNF613, ZNF619, ZNF620, ZNF621, ZNF644, ZNF648, ZNF667, ZNF672, ZNF687, ZNF688,
ZNF708, ZNF71, ZNF726, ZNF764, ZNF766, ZNF771, ZNF778, ZNF780A, ZNF780B, ZNF804A, ZNF850, ZNF878, ZNF90, ZNRD2, ZRANB2, ZSCAN18, ZSCAN26, ZSCAN29, ZSCAN31, ZUP1

Link: http://www.ncbi.nlm.nih.gov/gene/2625
